RP11-288H12.4
Homo sapiens, miEAA, NPInter mature

microRNAs (9):
- hsa-miR-377-3p
- hsa-miR-320c
- hsa-miR-532-3p
- hsa-miR-202-3p
- hsa-miR-320b
- hsa-miR-4429
- hsa-miR-342-3p
- hsa-miR-488-3p
- hsa-miR-320d
